# MK-7145

Organism: Homo sapiens
Source: Probes & Drugs

Targets (5):
- SLC6A4 (solute carrier family 6 member 4): biochemical pActivity 6.92; cellular pActivity 5.62
- ACHE (acetylcholinesterase (Yt blood group)): biochemical pActivity 5.0
- SSTR1 (somatostatin receptor 1): biochemical pActivity 5.58
- KCNH2 (potassium voltage-gated channel subfamily H member 2): inhibitor; biochemical pActivity 4.66; cellular pActivity 4.66
- KCNJ1 (potassium inwardly rectifying channel subfamily J member 1): inhibitor; biochemical pActivity 8.22; cellular pActivity 8.05
